# CSRP3

Organism: Homo sapiens
Source: miEAA, miRTarBase mature

microRNAs (10):
- hsa-miR-103a-2-5p
- hsa-miR-197-5p
- hsa-miR-3132
- hsa-miR-4650-3p
- hsa-miR-4659a-3p
- hsa-miR-4659b-3p
- hsa-miR-569
- hsa-miR-6755-5p
- hsa-miR-6804-5p
- hsa-miR-6875-3p
